GO term: mitochondrial nucleoid
Species: Gallus gallus
Database: Gene Ontology annotations
Description: The region of a mitochondrion to which the DNA is confined.
Identifier: GO:0042645
Parent terms: is a nucleoid; is a intracellular membraneless organelle; part of mitochondrial matrix
Child terms with annotated genes: mitochondrial chromosome (2)
Aspect: cellular component
Evidence codes: IBA biological aspect of ancestor; IEA electronic annotation; ISS sequence or structural similarity

Genes annotated directly (6):
- DHX30 (DExH-box helicase 30): located in, IEA; ISS
- POLG (DNA polymerase gamma, catalytic subunit): located in, IEA; ISS
- POLQ (DNA polymerase theta): is active in, IEA
- TFAM (transcription factor A, mitochondrial): is active in, IBA | located in, IEA
- TOP1MT (DNA topoisomerase I mitochondrial): is active in, IBA
- TWNK (twinkle mtDNA helicase): located in, IEA; ISS

Genes annotated directly: located in, IEA (28):
- ATAD3B (ATPase family, AAA domain containing 3B)
- ATP5B (ATP synthase, H+ transporting, mitochondrial F1 complex, beta polypeptide)
- CLPX (caseinolytic mitochondrial matrix peptidase chaperone subunit)
- DBT (dihydrolipoamide branched chain transacylase E2)
- DDX28 (DEAD-box helicase 28)
- DNA2 (DNA replication helicase/nuclease 2)
- DNAJA3 (DnaJ heat shock protein family (Hsp40) member A3)
- ELAC2 (elaC ribonuclease Z 2)
- FASTKD2 (FAST kinase domains 2)
- FASTKD5 (FAST kinase domains 5)
- GRSF1 (G-rich RNA sequence binding factor 1)
- HADHA (hydroxyacyl-CoA dehydrogenase/3-ketoacyl-CoA thiolase/enoyl-CoA hydratase (trifunctional protein), alpha subunit)
- HSPA9 (heat shock protein family A (Hsp70) member 9)
- LONP1 (lon peptidase 1, mitochondrial)
- LRPPRC (leucine rich pentatricopeptide repeat containing)
- LRRC59 (leucine rich repeat containing 59)
- MTERF2 (mitochondrial transcription termination factor 2)
- POLG2 (DNA polymerase gamma 2, accessory subunit)
- POLRMT (RNA polymerase mitochondrial)
- PRORP (protein only RNase P catalytic subunit)
- SSBP1 (single stranded DNA binding protein 1)
- SUPV3L1 (Suv3 like RNA helicase)
- TERT (telomerase reverse transcriptase)
- TFB1M (transcription factor B1, mitochondrial)
- TFB2M (transcription factor B2, mitochondrial)
- TRMT10C (tRNA methyltransferase 10C, mitochondrial RNase P subunit)
- UQCC2 (ubiquinol-cytochrome c reductase complex assembly factor 2)
- VDAC2 (voltage dependent anion channel 2)
